# regulation of behavior

Organism: Xenopus laevis
Source: Gene Ontology annotations
Aspect: biological process
Evidence codes: IEA electronic annotation

Any process that modulates the frequency, rate or extent of behavior, the internally coordinated responses (actions or inactions) of whole living organisms (individuals or groups) to internal or external stimuli.

Genes annotated directly: acts upstream of or within, IEA (6):
- htr1a.L (5-hydroxytryptamine (serotonin) receptor 1A, G protein-coupled L homeolog)
- htr1b.L (5-hydroxytryptamine (serotonin) receptor 1B, G protein-coupled L homeolog)
- htr2b.L (5-hydroxytryptamine (serotonin) receptor 2B, G protein-coupled L homeolog)
- htr1b.S (5-hydroxytryptamine (serotonin) receptor 1B, G protein-coupled S homeolog)
- htr1a.S (5-hydroxytryptamine (serotonin) receptor 1A, G protein-coupled S homeolog)
- htr1d.S (5-hydroxytryptamine (serotonin) receptor 1D, G protein-coupled S homeolog)

Further genes annotated to more specific terms (1):
cfap20.S

Identifier: GO:0050795
Synonyms: regulation of behaviour
Parent terms: is a regulation of multicellular organismal process
Regulates: regulates behavior
Child terms with annotated genes: positive regulation of behavior (1); regulation of feeding behavior (1)
